Organism: Homo sapiens
Source: HumanCyc, ConsensusPathDB

Genes (1):
TAT

Pathway: 4-hydroxybenzoate biosynthesis
